Gene set: Nodulus (X), granular layer
Species: Mus musculus
Database: Enrichr library Allen Brain Atlas
Set type: genes expressed above or below the brain average in a brain structure
Resource: http://www.brain-map.org/

Up-regulated or higher (301):
A2m, Aass, Abca13, Abca4, Abcc4, Abcd3, Abcg8, Ablim1, Acaa2, Acacb, Acad8, Acadsb, Ace, Adam32, Adap2, Ahctf1, Ak4, Aldh2, Als2, Dao, Appl2, Aqp1, Arap1, Arhgap29, Arhgap31,
Arhgap5, Armc2, Astn2, Avpr2, B9d1, Bcl2a1a, Bfsp2, Bicc1, Bpifb2, Bst1, C11ORF88, C16ORF90, C19ORF18, C1galt1c1, C1ORF192, C20ORF96, C21ORF62, C4ORF51, Ca12, Ca7, Cab39l, Casq2, Catsper1, Cavin1, Cbln1,
Ccl11, Ccno, Cd55, Cd63, Cd68, Cd9, Cdc42ep4, Cdh15, Cdh3, Cdh5, Cep192, Cep70, Cep76, Cfh, Chd7, Chdh, Chn2, Cldn1, Cldn2, Cldn4, Clec4d, Cndp1, Cnot2, Cnpy1, Col1a2,
Col4a5, Col6a6, Col8a1, Col8a2, Col9a3, Colec12, Corin, Cp, Creld2, Crhr2, Ctsc, Ctsz, Cxcr1, Dab2, Dact1, Dipk1c, Dll4, Dnajc3, Dnali1, Dock11, Dsg2, Dusp10, Efemp1, Efs, Elovl7,
Emp1, En2, Ephb4, Ephx1, Erich6b, F13a1, F2r, F5, Fam107a, Fam107b, Fam111a, Fam117a, Fam151b, Fhad1, Fndc3b, Folr1, Foxd4, Foxf1, Foxp4, Frem1, Fzd4, Gcnt3, Gdf10, Glb1l3, Gli2,
Gm2a, Gnai3, Gng13, Gng5, Gnpda2, Gprc5c, Grid2, Grin2c, Grm4, H1f2, Hbegf, Hdac10, Heg1, Higd1b, Hipk2, Hsd11b1, Hspb8, Hspg2, Id1, Igfbp3, Igsf5, Inmt, Iqgap1, Irf6, Itgb2,
Itpripl1, Izumo1, Kank1, Kcne2, Kirrel1, Kl, Lcn9, Lfng, Lgi4, Lhx1, LOC100507656, Lrp10, Lrp5, Lrp6, Ltbp4, Ly6g5b, Lyz1, Mapk1ip1l, Mcm3, Med1, Mfrp, Mgmt, Mgp, Miga1, Mlf1,
Mmut, Msln, Msrb3, Msx1, Mto1, Mxra8, Mybpc1, Myo7a, Naaa, Nedd1, Neurl3, Neurod1, Nexn, Ngfr, Nid1, Nid2, Ninj1, Nlrp12, Notch2, Nwd1, Id3, Otx2, Paqr6, Pax6, Pcolce,
Pcp2, Pde5a, Pdgfrb, Pdia4, Pdpn, Phldb2, Pigv, Plekhg2, Plk5, Pltp, Plxnb2, Pon2, Ppfibp2, Prex2, Prlr, Prom1, Prpf4, Prss45, Psd2, Ptch1, Ptprc, Tns1, Rbp1, Rdh5, Reln,
Rgs5, Rin3, RNASET2, Rprd1b, S100a1, Sema3b, Serpinb6a, Serpinh1, Sgms1, Sgms2, Sil1, Slc12a2, Slc13a4, Slc16a2, Slc1a6, Slc20a2, Slc22a4, Slc24a5, Slc35d2, Slc4a2, Slc4a4, Slc4a5, Slc67a1, Slc6a20b, Slc7a10,
Smo, Smpdl3a, Sned1, Sod3, Sorbs3, Sostdc1, Spg11, Srd5a1, St6galnac2, Stap2, Steap1, Stk17b, Stk36, Stra6, Stx18, Stxbp4, Syne2, Tex11, Tgfb2, Tgfbr2, Timp4, Tmc7, Tmed1, Tmem237, Tmem72,
Tmod3, Tns3, Tph1, Traf3ip2, Trem2, Trpc3, Trpv4, Tspan31, Ttll9, Ttr, Txnip, Ubxn10, Ugt2a2, UGT2B7, Vim, Vsig8, Wdr86, Wfdc2, Wfdc5, Wfikkn2, Zc3h6, Zfp36l2, Zkscan14, Zkscan5, ZNF616,
Znrf4

Down-regulated or lower (300):
6430548M08Rik Aadat Actl6b Adat1 Adcyap1r1 Add2 Agpat4 Ahsa1 Aldh3a2 Amacr Amotl1 Amph Anapc16 Anapc4 Ankrd10 Ankrd11 Ankrd13d Ankrd46 Ap1s1 Ap2s1 Apbb1ip Arfip2 Arhgef1 Armc5 Arpc1a
Arpp21 Aspdh Asphd2 Atp5if1 Atp8a1 Atp8b2 Atxn10 Aurka B4galt3 Bcl2l2 Begain Bin1 Brd8 Brox Bspry C10ORF35 C1ORF123 C1ORF35 C5ORF30 Cacna1h Ccdc22 Ccdc28a Cd5 Cdh13 Cdh8
Cenpm Cer1 Chd5 Chga Chmp4c Chrm3 Cmas Cntnap2 Comt Coro1c Cox7a2 Cox7a2l Cpne5 Cpne7 Csnk1e Dbn1 Dbnl Dcaf12 Ddi2 Ddx39b Dhcr7 Dap3 Dnajc21 Dnajc8 Dpf1
Dus1l Dusp19 Dusp26 Dync1li1 Dynlrb1 Eef1g Eid3 Eif3a Eif3m Eif4ebp1 Eipr1 Enah Enox1 Entpd1 Entpd7 Ep400 Epm2aip1 Erlin1 Etnk1 Evc Evl Exosc2 Exosc7 Fabp5 Fam110a
Fam98c Farp2 Fbh1 Fbxo45 Fbxw11 Fermt1 Fgf3 Fgf9 Fkbp3 Flot2 Flywch2 Fnbp4 Frat1 Fstl5 Fto G3bp2 Gabarapl1 Gabra3 Gabrb3 Gatd1 Ggt7 Gnb1 Gnpat Golga7 Gpc1
Gpr17 Gps1 Gramd1a Grin2b H2az1 Habp4 Hirip3 Hmox2 Hnrnpd Hook2 Htr1a Ifnar1 Isca1 Kras Lilra5 Lingo1 Lmbr1 Lrp3 Lrrc7 Mapt Marcksl1 Med27 Med6 Memo1 Mical2
Mllt11 Mgat1 Pfn2 Mtif2 Mtmr6 Mycbp2 Myh11 Myh4 N4bp2l1 N4bp2l2 Naca Nans Nars2 Nat8l Ncald Nckap1 Ndufb9 Necab1 Nfx1 Nmt2 Nol6 Nop16 Nox4 Npepps Npy1r
Nsfl1c Nsun2 Nucb2 Nudc Nudt2 Ogfod1 Pafah1b2 Pak3 Pank1 Parp8 Pcdh1 Pcdh10 Pcdh17 Pcdha7 Pcsk1n Pfdn2 Phka2 Picalm Plk4 Pllp Pole3 Polr3f Ppfia3 Ppp2r1a Prickle2
Prkar1b Prkar2b Prpf19 Psd Psmd3 Ptrh2 Pum1 Rab17 Rab27a Rab27b Rab6a Ralyl Rars2 Rasgrf2 Rbck1 Rbm6 Rbsn Rcc1 Rchy1 Resp18 Rexo2 Rfc4 Rimbp2 Ripply3 Rnasek
Rnf180 Rnf2 Snurf Robo2 Rp9 Rpl11 Rpl13a Rpl23 Rpl5 Rps15 Rps23 Rrp7a Rsph4a Rsrc1 Rtkn Rufy2 Sart3 Sds Scn11a Sdf4 Secisbp2l Sema6a Sfxn2 Sgcz Sgsm1
Sh3glb2 Six3 Skp1 Slc1a1 Slc25a12 Sltm Smpd4 Snrnp70 Sox10 Sppl3 Add1 Ssh3 Ssx2ip Stk32c Stmn1 Stmn3 Stmn4 Stra8 Stxbp6 Sult4a1 Sumo1 Syn1 Tbc1d13 Tbcb Tcea2
Tfpt Tmeff1 Tmem179 Trappc6b Trex1 Trim2 Trim63 Tro Tspan10 Tspyl1 Tuba1b Tubb2a Tubg2 Ube2h Vgf Vps37c Vti1b Wdr47 Wdr5 Xpo1 Yipf4 Zfp365 Zfp366 Zfyve1 ZNF334
